Lymphoma_Kari03_135genes
Homo sapiens, GeneSigDB

Figure 2. TreeView of P<0.01 SG up- or down-regulated greater than twofold in 18 high tumor burden patients (red) compared with 9 Th2-skewed controls (blue). Gene symbols are taken from Source (http://genome-www5.stanford.edu/cgi-bin/SMD/source//BatchSearch). The green cluster identifies down-regulated genes and the red cluster identifies up-regulated genes in patients versus controls. Values for fold increases (+) or decreases (-) precede the gene symbols

Tissue: Lymphoma
Study organism: Human
Platform: Custom cDNA Array
Source paper: PMID 12782714, Figure21

Genes (101):
- ADD3 (adducin 3)
- AKAP9 (A-kinase anchoring protein 9)
- AKR1C1 (aldo-keto reductase family 1 member C1)
- ANOS1 (anosmin 1)
- APOE (apolipoprotein E)
- AQP3 (aquaporin 3 (Gill blood group))
- ATOX1 (antioxidant 1 copper chaperone)
- AXL (AXL receptor tyrosine kinase)
- BATF (basic leucine zipper ATF-like transcription factor)
- BCL2 (BCL2 apoptosis regulator)
- BCL9 (BCL9 transcription coactivator)
- CASP1 (caspase 1)
- CD1D (CD1d molecule)
- CD8A (CD8 subunit alpha)
- CDC25B (cell division cycle 25B)
- CDKN2D (cyclin dependent kinase inhibitor 2D)
- COX10 (cytochrome c oxidase assembly factor heme A:farnesyltransferase COX10)
- CPSF1 (cleavage and polyadenylation specific factor 1)
- CREBBP (CREB binding lysine acetyltransferase)
- CRIP2 (cysteine rich protein 2)
- CSF3R (colony stimulating factor 3 receptor)
- CX3CR1 (C-X3-C motif chemokine receptor 1)
- CYLD (CYLD lysine 63 deubiquitinase)
- DPP4 (dipeptidyl peptidase 4)
- DUSP1 (dual specificity phosphatase 1)
- EDN3 (endothelin 3)
- EHD1 (EH domain containing 1)
- ENPP2 (ectonucleotide pyrophosphatase/phosphodiesterase 2)
- F5 (coagulation factor V)
- FABP5 (fatty acid binding protein 5)
- FBP1 (fructose-bisphosphatase 1)
- FGFR1 (fibroblast growth factor receptor 1)
- FYB1 (FYN binding protein 1)
- GATA3 (GATA binding protein 3)
- GLUL (glutamate-ammonia ligase)
- GSTP1 (glutathione S-transferase pi 1)
- HLA-DMA (major histocompatibility complex, class II, DM alpha)
- HLA-DOA (major histocompatibility complex, class II, DO alpha)
- IFIT1 (interferon induced protein with tetratricopeptide repeats 1)
- IFITM1 (interferon induced transmembrane protein 1)
- IL11RA (interleukin 11 receptor subunit alpha)
- IL1B (interleukin 1 beta)
- IL1R2 (interleukin 1 receptor type 2)
- IL4R (interleukin 4 receptor)
- IRF7 (interferon regulatory factor 7)
- ISG15 (ISG15 ubiquitin like modifier)
- ISG20 (interferon stimulated exonuclease gene 20)
- ITGAE (integrin subunit alpha E)
- ITGB1 (integrin subunit beta 1)
- IVD (isovaleryl-CoA dehydrogenase)
- JUN (Jun proto-oncogene, AP-1 transcription factor subunit)
- JUNB (JunB proto-oncogene, AP-1 transcription factor subunit)
- KLF4 (KLF transcription factor 4)
- KLRC1 (killer cell lectin like receptor C1)
- LDLRAD4 (low density lipoprotein receptor class A domain containing 4)
- LRP8 (LDL receptor related protein 8)
- LTB (lymphotoxin beta)
- MAL (mal, T cell differentiation protein (MAL blood group))
- MCM2 (minichromosome maintenance complex component 2)
- METAP2 (methionyl aminopeptidase 2)
- MMP9 (matrix metallopeptidase 9)
- MNDA (myeloid cell nuclear differentiation antigen)
- MPST (mercaptopyruvate sulfurtransferase)
- MRC1 (mannose receptor C-type 1)
- MYBL2 (MYB proto-oncogene like 2)
- NDUFA7 (NADH:ubiquinone oxidoreductase subunit A7)
- NHERF1 (NHERF family PDZ scaffold protein 1)
- NINJ2 (ninjurin 2)
- PASK (PAS domain containing serine/threonine kinase)
- PEX12 (peroxisomal biogenesis factor 12)
- PF4 (platelet factor 4)
- PIGC (phosphatidylinositol glycan anchor biosynthesis class C)
- PLCG1 (phospholipase C gamma 1)
- PLCG2 (phospholipase C gamma 2)
- PLS3 (plastin 3)
- PMP22 (peripheral myelin protein 22)
- POU2AF1 (POU class 2 homeobox associating factor 1)
- PRKACA (protein kinase cAMP-activated catalytic subunit alpha)
- PRLR (prolactin receptor)
- PTGER4 (prostaglandin E receptor 4)
- PVT1 (Pvt1 oncogene)
- RNASE2 (ribonuclease A family member 2)
- S100A12 (S100 calcium binding protein A12)
- SATB1 (SATB homeobox 1)
- SELL (selectin L)
- SELPLG (selectin P ligand)
- SLC7A9 (solute carrier family 7 member 9)
- STAT4 (signal transducer and activator of transcription 4)
- TAF7 (TATA-box binding protein associated factor 7)
- TCF7L2 (transcription factor 7 like 2)
- TEAD4 (TEA domain transcription factor 4)
- TFAP2A (transcription factor AP-2 alpha)
- TLE1 (TLE family member 1, transcriptional corepressor)
- TNFSF10 (TNF superfamily member 10)
- TOB1 (transducer of ERBB2, 1)
- TPMT (thiopurine S-methyltransferase)
- TPR (translocated promoter region, nuclear basket protein)
- TUBB1 (tubulin beta 1 class VI)
- UBE2C (ubiquitin conjugating enzyme E2 C)
- UGT2B10 (UDP glucuronosyltransferase family 2 member B10)
- WWP1 (WW domain containing E3 ubiquitin protein ligase 1)
